Gene set: SCC9
Species: Homo sapiens
Database: Harmonizome dataset CCLE Cell Line Gene Expression Profiles
Description: disease: squamous cell carcinoma (Cell Line Ontology, CLO_0008969)
Set type: cell line
Association: gene-cell line associations by differential expression of gene across cell lines
Measurement: gene expression by microarray

High expression (471):
S100A12 LCE2B LCE1B CDSN SPRR4 TESK1 VCP GALT CNFN NPR2 DCTN3 RUSC2 EXD2 SIGMAR1 CCDC107 ARHGEF39 CLTA FANCG CREB3 PIGO GBA2 SDR9C7 WFDC12 KLK14 SBSN
SPRR2G KRTDAP SLURP1 LCE3D SPRR1A RNF38 ATOSB GSDMC STOML2 ASPRV1 BAIAP2 MIR210HG SERPINA12 TEPSIN RPP25L HGS LOC145474 TLN1 FAM219A LORICRIN SPRR1B EVPL HINT2 DCAF5 SERPINB13
DLK2 FBXL3 SNORD104 RPTN CRNN IVL CLDN17 FLG2 SPINK7 PNLIPRP3 ATG14 CRCT1 ITGB4 LELP1 KRT14 PI3 KCTD11 KLK9 IL38 RNASE7 SPINK6 KRT16 CARD18 PGLYRP4 TPM2
GJB5 DDX42 TMEM138 ZNF514 NBEAL1 PSMA3-AS1 SRSF5 IL20RB LAMC2 TPRA1 DNAI1 ALOX12B ALOX15B RDH12 TREM2 GAST P4HB DKFZP434J0226 CNTROB CA9 RNF39 MYLK-AS1 KRT6A KRT10 RECQL5
GJB3 GLTP PERP KTN1 TMEM8B DSG3 CHST2 SLC6A11 PRR9 LY6G6C FAM181B ZNF133 POLR1HASP JPH2 ZBTB1 RFNG S100A8 MYCBP2 RHCG GABBR1 ANGPTL4 TNS4 SERPINB11 SPRR2C ZBTB25
SLC38A12 GGA3 ZFYVE26 GLIPR2 CLN5 ALS2CL TLR2 LY6K PGK2 WFDC5 DSC3 ADGRF4 MYORG MAFB SLC39A9 KLK13 C11orf40 AUP1 NCCRP1 KLK12 LYPD3 DUOX1 DUOXA1 BPIFC TCHH
RAB40A KLHL31 FAM13A-AS1 KLK8 FAT2 PLEKHG3 CSNK1D APBB3 UCHL3 LPCAT4 PTHLH APP TMBIM1 OFCC1 ZNF114 AADACL2 PRSS27 ERVW-1 ANKLE2 APCS MED6 PSORS1C2 NIPAL4 LOC440434 GJB6
ENGASE TYRO3P TMEM260 S100A9 SPRR3 MIR3936HG EHBP1 SUSD6 KLK10 IL36G DSC1 KLK7 CBR4 S100A7A CCN6 CNOT12 TENT5B ADRA2B GNE LIPF HDAC6 DNAH11 CYB5R1 ABCA12 KRT1
USP9Y CWH43 KRT6B ZP4 HES2 EBF3 DAAM1 SPRR2A PLD2 MINK1 B3GNT8 NPLOC4 COG1 SLC3A2 DTX2 PCAT6 LYG2 TUBG2 LRP11 USP35 LEMD2 KRTAP9-4 LOC100289230 CEP95 KLF8
KRT24 ALOXE3 RDH11 SPATA46 SACK1H PTGES GOLGA8A CLCA2 DSG1 PPP1R13L RECK MIR22HG SERPINB3 KRT84 NECTIN1 HEATR6 PER1 MYOT NDEL1 LMF2 POMT2 AHNAK SEMG2 GJB2 GPR101
SIPA1L1 IGFL1 SPG7 CTSC PILRB FKBP5 RRAD SLC37A2 XDH FNBP4 NAT9 PER3P1 IRX2 HAMP CLCA4 IQCF2 CDA SPINK5 NUDT2 PXYLP1 SLC22A13 LOC100505912 CD14 SLC38A10 ABCA5
TMEM212 TNFRSF25 TMEM79 PHRF1 CCBE1 LOC253044 SLC16A3 RASIP1 SCD5 ZNF7 DIS3 CCNL2 NEURL4 ASAP3 USP36 OLIG3 MTSS2 SLCO2A1 LOC284023 HSD17B2 GM2A CT62 TMEM94 PKP1 PTGFRN
SERPINB7 ARL16 SLC7A5 ACTR10 INPP5E KRTAP3-3 ARTN INTS2 IFNGR1 ARHGEF4 MAP7D1 TREM1 ITPR3 CIMAP2 LYPD5 MAP3K6 LOC100506124 CXCL11 AKAP10 HSD17B3 SLC4A5 LOC644656 TRIM52 DAOA PLEKHN1
ROS1 GATD1 LCAT CELSR2 TRAJ28 TRIML2 TENM2 CLTB RHBDF2 DQX1 LAMB3 MIR23AHG TEX2 MIR205 NHLH2 PLEKHG5 BNIPL CYP3A4 IPO13 GJA5 ZDHHC8 DGKA TP53I3 PPP4R3C BORA
HYAL4 NFE2L1 KRT81 CDH16 TAF1D ZSCAN12P1 GGH MCF2 KHDC1L ZNF311 PTDSS2 ERVMER34-1 SIRT7 LOC100131496 SAP30BP LOC285819 LINC01555 LRRC52 KLHL3 GRN APOC3 ZMYM1 JKAMP GNRH1 TMPRSS11E
FBXL2 ARSI C6orf15 A2ML1 CHRNA10 LINC00294 ELMOD2 ZNF750 AASDH EXT2 FSTL3 FLG BPNT2 LOC100505851 MFSD8 SRP68 THBD TMEM63B KRT5 METTL23 ZNF154 A4GALT SLC27A4 RAPGEFL1 TULP1
TNNI2 TGM1 ADRB2 ZNF354A MFSD11 CYP7B1 ABCC10 CYB561A3 DUS1L FABP4 RSPH3 NPFFR2 NPHP3 SLC75A1 CLUHP3 PTGER2 SIRPB2 TMEM181 IL36B PCGF3 IL17RC BCO2 RETREG3 SLAMF9 STEAP4
B4GALNT2 PIGG CIMIP2B XGY2 APLN URGCP HERC3 CFAP251 CDH3 CST3 SH3TC1 ZBTB16 CENPE PCNX4 CCIN NUP85 SNORA25 TMUB2 TRIM29 TMEM40 SACK1A PCNX1 CENPT PNMT MYH11
KANK4 TTC14 CMKLR2 AQP3 CALB1 CES2 TP53AIP1 OR6B1 TANC2 CARD14 BMAL1 CENATAC ADAMTSL4 SLC22A5 MOGS DNAJB5 COMMD6 ATP12A MTCL2 DPAGT1 WNT10A

Low expression (332):
LOC100505920 AATF CCDC32 SPG21 BORCS5 VPS26C BTBD1 ZNHIT3 PLPBP CEP20 CFAP298 CASP3 COX14 KXD1 HLCS TRNT1 MATR3 SRP14 TSLIG3B RHNO1 AP2B1 ASH2L COX5A PDHB ANP32A
TSEN15 LSM4 HNRNPC NDUFS7 KCNK15 MAP1S EIF3J CYB5B NDUFA11 SKIC8 RAB11A ACACA RPL36 SIN3A HSPA9 NSF SNTN NSRP1 NDUFAF1 MYG1 PGAP6 GHRHR PDCL PSMG1 GGNBP2
UBE2I PFDN5 PKN1 KHK OTOF NTHL1 BAX ITGB3 PSMA4 MED4 GADD45GIP1 RAB8A ASB8 NR3C2 COX5B RHEB OR10H2 CALM2 CD48 OR3A2 SEM1 RFK TRPC7 SENP1 DNAH8
ETFA FLVCR1-DT RFX7 SOD1 KCNH3 ZBED3 FBXO22 NDUFB7 BTF3L4 RPL4 FLJ37035 TMOD1 SNRNP40 CRBN LRRC23 SLC25A30 ZBTB12 KGD4 SHISA8 PRDX3 TCF3 CFAP95 ZNF777 MDH1 FLOT2
TIPIN SNU13 RHEX CIAO2A ALDH1B1 IVD LRAT RAD51C SMYD3 SNAPIN POLR3K MFAP1 HES6 H1-4 KLHL26 MRPL57 NLK RASSF3 ASF1B KANSL2 BLOC1S6 ABHD10 ELAVL1 CCT8 UBE3A
ODC1 CISD1 GABRD LPCAT3 ZDHHC14 NDUFA9 CLDN2 RAB11B RTF1 LOC100128993 MRPS11 ADM2 NDUFA7 SFXN1 ZCRB1 RMI2 CDC42SE2 RPS27L AEBP2 RBM15B SHLD1 ZNF740 USP39 GTF2A2 DUT
CDKN2AIP LARS1 DGKG ANKFN1 BRINP2 AP1S1 SP3 LAMTOR2 GSR MPC2 ECI1 PPCDC SGF29 TMEM97 BLOC1S2 ZWILCH MTFMT NUDT16L1 RSL24D1 UBE2Q1 HIBADH EXOC6 CCNH LEO1 PSIP1
BID KIF9 SMTNL1 GATAD2A MRPL34 PENK MRPL46 CRISP3 CTDSPL2 ACTL6B ARMC10 BUD31 CAPZA2 NSMCE1 GTF3A TCF12 BCAT2 SH3BGR UBL7 ATP5MF MICU2 ATP6V1B2 CFAP65 SHISA4 NPPC
HAUS2 DIAPH2 PLPPR1 SPATC1L ZC3H7A UFSP2 NAIF1 CRCP C12orf57 KLF15 TOMM34 COXFA4 BAHD1 CHCHD3 ZSCAN32 PODXL PDGFRL SAP18 CACYBP ISOC1 BCDIN3D MCRIP2 YAF2 RSRC1 SUMO1
ASB7 FAM117B MRPL44 PCBP2 ZNF174 SORCS3 FAM32A VMA12 TGM3 SNRPD1 PCYOX1L NECAP1 CNOT7 VMA22 MAGEE2 COPS2 WBP11 GTF2A1 FEM1A MCM6 TRAF7 SMIM7 DNAJA3 PAPOLA MRPL22
MAGOHB UBA52 BCKDHB MPND UBE2D2 RPAP3 TIGD6 POMP ZNF334 DUSP13B REPIN1 XTBD1 PARP1 KHDRBS1 SF3A1 METTL21A CFAP97 PPHLN1 ACBD6 SRSF7 COX11 YWHAH NACAD ZNF101 NDUFS2
NCKAP5L PLEKHA4 PUS7L OAZ2 TIMM44 TRIM24 MAPRE2 CCT6B SNX2 CBX6 CLYBL EXOSC3 YARS1 FOXD3 DAZAP2 DMAC2 NDUFAF3 SNUPN GFER HAX1 GSPT1 IMP3 RNF41 HIRA C4BPA
PKHD1 PIGW TAF9B GABRA1 PIN1 POLR3GL LSM10 CHERP KPNA3 EEIG2 RFXANK AVPR2 SNX1 CBY2 HAGH ZNF670 TARBP2 USP7 FERRY3 CUL1 DYNLL2 ILF3 EBP KCNA3 BBS4
ADO OR2M4 NT5DC2 FH LAMTOR4 SHQ1 CFAP47
